GO term: proton export across plasma membrane
Species: Saccharomyces cerevisiae S288C
Database: Gene Ontology annotations
Description: The directed movement of hydrogen ions (protons) from inside a cell, across the plasma membrane and into the extracellular region.
Identifier: GO:0120029
Synonyms: hydrogen ion export across plasma membrane
Parent terms: is a export across plasma membrane; is a proton transmembrane transport
Aspect: biological process
Evidence codes: IEA electronic annotation

Genes annotated directly (3):
- NHA1 (Nha1p): involved in, IEA
- PMA2 (H(+)-exporting P2-type ATPase PMA2): involved in, IEA
- PMA1 (H(+)-exporting P2-type ATPase PMA1): involved in, IEA
